# regulation of definitive erythrocyte differentiation

Organism: Mus musculus
Source: Gene Ontology annotations
Aspect: biological process
Evidence codes: IDA direct assay; IEA electronic annotation; IMP mutant phenotype; ISO sequence orthology

Any process that modulates the rate, frequency, or extent of definitive erythrocyte differentiation. Definitive erythrocyte differentiation occurs as part of the process of definitive hemopoiesis.

Genes annotated directly (4):
- Gata1 (GATA binding protein 1): involved in, IDA PMID:12200364; IEA; ISO
- Rbfox2 (RNA binding protein, fox-1 homolog (C. elegans) 2): involved in, IDA PMID:17715393
- Senp1 (SUMO1/sentrin specific peptidase 1): acts upstream of or within, IMP (regulates definitive erythrocyte differentiation) PMID:17981124
- Zfpm1 (zinc finger protein, multitype 1): involved in, IEA; ISO

Identifier: GO:0010724
Synonyms: regulation of definitive erythropoiesis; regulation of definitive RBC differentiation; regulation of definitive red blood cell differentiation
Parent terms: is a regulation of erythrocyte differentiation
Regulates: regulates definitive erythrocyte differentiation
